Organism: Mus musculus
Source: MSigDB 2026.2.Mm, Mammalian Phenotype Ontology

Members (78):
Abraxas2, Acss2, Akip1, Apba3, Apcs, Bdkrb1, Bid, Birc3, Brcc3, C9, Casp4, Cav1, Cckbr, Ccr4, Ccr5, Cd14, Cd209b, Cebpb, Clic4, Cxcl5, Enpp2, F2, F2r, F2rl1, F3,
Gca, Hmgxb4, Icam1, Ifi204, Ifi35, Ifngr1, Ikbkg, Il13ra2, Il18, Il33, Irak2, Irak4, Itgal, Lacc1, Litaf, Lta, Ly96, Map3k8, Mapkapk2, Mif, Mmp25, Mrs2, Ms4a6d, Nfkbib, Nlrp10,
Nlrp3, Nmi, Nod2, Nos2, Nox4, Nr1h3, Nsmaf, Parp1, Peli1, Pla2r1, Ptgs2, Pycard, S100a9, S1pr3, Serpine1, Sh3yl1, Sod3, Sphk1, Stat1, Terf2ip, Tgm2, Ticam1, Tlr4, Tnf, Tnfrsf1a,
Trpv1, Ube2n, Zdhhc11

Gene list: MP_DECREASED_SUSCEPTIBILITY_TO_ENDOTOXIN_SHOCK
less than the expected early reaction of the microcirculation to endotoxins such as LPS, characterized by movement of fluid and leukocytes from the blood into extravascular tissues and often resulting in death
Exact source: MP:0008734
